cell migration
Arabidopsis thaliana, Gene Ontology annotations

The controlled self-propelled movement of a cell from one site to a destination guided by molecular cues.

Identifier: GO:0016477
Parent terms: is a cell motility
Aspect: biological process
Evidence codes: IBA biological aspect of ancestor

Genes annotated directly (1):
- GRL (transcription activator): involved in, IBA
